Organism: Sus scrofa
Source: Gene Ontology annotations
Aspect: cellular component
Evidence codes: IBA biological aspect of ancestor

Genes annotated directly (2):
- RRP7A (ribosomal RNA processing 7 homolog A): part of, IBA
- NOL6 (nucleolar protein 6): part of, IBA

GO term: UTP-C complex
A protein complex that forms a subcomplex of the 90S preribosome. In S. cerevisiae, it is composed of Rrp7p, Utp22p, Ckb1p, Cka1p, Ckb2p and Cka2p.
Identifier: GO:0034456
Synonyms: Rrp7p-containing subcomplex of 90S preribosome
Parent terms: is a nuclear protein-containing complex; part of nucleolus; part of 90S preribosome
